# choline transport

Organism: Homo sapiens
Source: miEAA, miRPathDB GO Biological process mature

microRNAs (1):
hsa-let-7c-3p
